Organism: Sus scrofa
Source: Gene Ontology annotations
Aspect: biological process
Evidence codes: IEA electronic annotation

Genes annotated directly (1):
- OTC: involved in, IEA

Further genes annotated to more specific terms (1):
- ALDH18A1 (aldehyde dehydrogenase 18 family member A1)

GO term: ornithine metabolic process
The chemical reactions and pathways involving ornithine, an amino acid only rarely found in proteins, but which is important in living organisms as an intermediate in the reactions of the urea cycle and in arginine biosynthesis.
Identifier: GO:0006591
Synonyms: ornithine metabolism
Parent terms: is a non-proteinogenic amino acid metabolic process
Child terms with annotated genes: L-ornithine biosynthetic process (1); L-ornithine catabolic process (1)
